# ADGRE2 IDG GPCR ARCHS4 coexpression

Organism: Homo sapiens
Source: Enrichr library ARCHS4 IDG Coexp
Set type: genes whose expression correlates most with the named gene across public RNA-seq samples
Resource: http://amp.pharm.mssm.edu/archs4

Genes (299):
ABTB1, AC018755.18, ACSL1, ADAM8, ADCY7, ADGRE1, ADGRE3, ADGRE5, ADGRG3, AIF1, AKNA, ALOX5, AMPD3, AOAH, AP5B1, APBB1IP, APOBEC3A, AQP9, ARAP1, ARHGAP25, ARHGAP27, ARHGAP30, ARHGAP4, ARHGAP45, ARHGAP9,
ARRB2, ATG16L2, BCL3, BCL6, BST1, C11orf21, C19orf38, C3AR1, C5AR1, CARD8, CASP1, CASP4, CCDC88B, CCR1, CCR3, CCR5, CD14, CD300E, CD300LB, CD4, CD53, CD68, CDC42SE1, CEACAM3, CEACAM4,
CEBPB, CFLAR, CFP, CHST11, CHST15, CLEC12A, CLEC12B, CLEC4D, CLEC4E, CLEC7A, CORO1A, CPPED1, CR1, CSF1R, CSF2RB, CSF3R, CTD-3088G3.8, CTSS, CXCL16, CXCR1, CXCR2, CYBA, CYBB, CYTH4, DDX60L,
DENND3, DOCK2, DOCK8, DOK3, DPEP2, DYSF, EFHD2, EHBP1L1, EHD1, EMILIN2, EVI2B, FAM157A, FCER1G, FCGR2B, FCGR2C, FCGR3A, FCGR3B, FCN1, FERMT3, FFAR2, FGD3, FGL2, FGR, FMNL1, FPR1,
FPR2, FRAT1, FRAT2, GAB2, GBP2, GCA, GIMAP8, GLT1D1, GMIP, GNAI2, GPR84, GPSM3, GRAMD1A, GRK2, HCAR2, HCLS1, HK3, HLA-B, HLA-C, HLA-E, HLX, HRH2, ICAM3, IFNGR2, IGSF6,
IL10RA, IL17RA, IL1R2, IL6R, IRAK3, IRF1, ITGAM, ITGAX, ITGB2, JAML, KCNE3, KDM6B, LAIR1, LAPTM5, LCP1, LCP2, LGALS9, LILRA1, LILRA2, LILRA3, LILRA5, LILRA6, LILRB1, LILRB2, LILRB3,
LILRB4, LITAF, LRCH4, LRRC25, LRRK2, LSP1, LST1, LYN, MAN2B1, MAP3K3, MCL1, MEFV, MMP25, MNDA, MOB3A, MPEG1, MS4A7, MX2, MXD1, MYD88, MYO1F, MYO1G, MYO9B, NADK, NAIP,
NAMPT, NAMPTP1, NBEAL2, NCF1, NCF1B, NCF1C, NCF2, NCF4, NCKAP1L, NFAM1, NHSL2, NIBAN1, NINJ1, NLRC4, NLRP12, NOD2, NPL, OR52K3P, OSCAR, P2RY13, PARVG, PIK3AP1, PIK3CD, PIK3R5, PILRA,
PLAUR, PLBD1, PLCB2, PLEK, PLEKHO2, PLXNC1, PPM1M, PPP1R18, PRAM1, PREX1, PRKCD, PROK2, PSTPIP1, PTAFR, PTPN6, PTPRC, PTPRE, PTPRJ, R3HDM4, RASGRP4, RASSF2, RASSF5, RELT, RGS19, RHOG,
RILPL2, RIN3, RIPOR2, RNASET2, RNF149, RNF166, RNF19B, RP11-120K18.3, RPS6KA1, SBNO2, SECTM1, SELL, SEMA4A, SH3BP2, SHKBP1, SIGLEC10, SIGLEC14, SIGLEC5, SIGLEC9, SIRPA, SIRPB1, SIRPB2, SLC11A1, SLC12A6, SLC12A9,
SLC15A3, SLC31A2, SLC43A2, SLC46A2, SLC6A6, SMAP2, SNX20, SOD2, SORL1, SPI1, SSH2, STAT6, STK10, STK40, STX11, STXBP2, SYK, TAGAP, TBXAS1, TCIRG1, TGFB1, THEMIS2, TLR1, TLR2, TLR4,
TLR6, TLR8, TMEM154, TMEM71, TNFAIP2, TNFRSF10C, TNFRSF1B, TNFSF13, TNIP1, TREM1, TREML3P, TREML4, TXNIP, TYMP, TYROBP, UNC13D, VASP, VAV1, VNN2, VSIR, WAS, WIPF1, XPO6, ZDHHC18
